Organism: Caenorhabditis elegans
Source: WormEnrichr library Anatomic Associations WormBase 2018
Set type: genes associated with an anatomical structure

Genes (22):
add-1, C33A12.4, cam-1, ceh-10, che-7, dkf-2, egl-4, flp-12, glr-1, hlh-34, ida-1, inx-12, inx-18, inx-8, lin-11, rig-1, ser-5, tab-1, unc-103, unc-42, unc-7, unc-9

Gene set: AVJL(WBbt:0003847)
